GTPase regulator activity
Drosophila melanogaster, Gene Ontology annotations

Binds to and modulates the activity of a GTPase.

Identifier: GO:0030695
Parent terms: is a nucleoside-triphosphatase regulator activity
Child terms with annotated genes: guanyl-nucleotide exchange factor activity (92); GDP-dissociation inhibitor activity (7); GTPase activator activity (86)
Aspect: molecular function
Evidence codes: IEA electronic annotation

Genes annotated directly (3):
- loco (locomotion defects): enables, IEA
- pins (partner of inscuteable): enables, IEA
- RapGAP1 (Rap GTPase activating protein 1): enables, IEA

Further genes annotated to more specific terms (177):
Als2 ArfGAP1 ArfGAP3 Asap Bet3 Bet5 BHD blow brun Bulli C3G ca Ccz1 Cdep CdGAPr Ced-12 CenB1A CenG1A CG10068 CG1116 CG12241 CG14408 CG15611 CG16896 CG1695
CG17883 CG18659 CG30440 CG3309 CG34393 CG34408 CG3703 CG3862 CG4041 CG42450 CG42674 CG42795 CG43102 CG43658 CG46491 CG4853 CG5521 CG5916 CG5937 CG7369 CG7742 CG8155 CG8197 CG8243 CG9098
CG9175 conu Crag cv-c cyst Dhit drongo eEF1beta eEF1delta Efa6 eIF2Balpha eIF2Bbeta eIF2Bdelta eIF2Bepsilon eIF2Bgamma eIF5 Epac Evi5 Exn GAPcenA GAPsec Gapvd1 garz Gdi GEFmeso
gig Git Graf HPS1 HPS4 Iml1 l(2)gl Lamtor1 Lamtor2 Lamtor3 Lamtor4 Lamtor5 mbc mEFTs Mon1 mon2 Nf1 norpA Nprl2 Obsc Orc6 pbl pcs PDZ-GEF PlexA
plx pns PsGEF Pura Rab3-GEF Rab3GAP1 Rabex-5 RacGAP84C RalGPS RanGAP RasGAP1 raskol Rbpn-5 Rcc1 Rep Rgl RhoGAP100F RhoGAP102A RhoGAP15B RhoGAP16F RhoGAP18B RhoGAP19D RhoGAP1A RhoGAP54D RhoGAP5A
RhoGAP68F RhoGAP71E RhoGAP92B RhoGAP93B RhoGAPp190 RhoGDI RhoGEF2 RhoGEF3 RhoGEF4 RhoGEF64C ric8a Rich Rlip RN-tre RSG7 rsh RtGEF Sbf Sec23 Sec61beta Sec71 SIDL sif siz sky
Sos spg spri step strat tbc Tbc1d15-17 TBC1D16 Tbc1d22 TBC1D23 TBC1D5 TBC1d7 Tbc1d8-9 Tbcd Tctp Tomosyn trio Trs23 Trs31 Tsc1 tum vap Vav vimar wkd
Zir Ziz
